Gene list: follicular
Species: Homo sapiens
Database: Harmonizome dataset GeneRIF Biological Term Annotations
Set type: biological term
Association: gene-biological term associations from literature-supported statements describing functions of genes
Measurement: association by literature curation

Genes (347):
ABCB1, ABCG2, ACVR1B, ADA, ADAR, ADCYAP1, ADM, ADPRH, AFF3, AFM, AGER, AICDA, AMH, AMHR2, ANGPT1, ANGPT2, APC, APOA4, AQP2, AQP3, AQP9, AR, ARG2, ARID1A, ARPP19,
ASCL2, B2M, BACH2, BAK1, BAX, BCL2, BCL2L1, BCL2L11, BCL6, BDNF, BGLAP, BIRC5, BMP15, BNIP3, BRAF, BRCA2, BSG, C1QA, CCK, CCL2, CCL20, CCL3, CCNA2, CCND1, CCND3,
CD320, CD4, CD40, CD44, CD68, CDC42, CDH1, CDH16, CDKN1A, CDKN1B, CDKN2A, CDKN2B, CFLAR, CLDN1, CLU, CR2, CREBBP, CSF3, CXCL10, CXCL12, CXCL13, CXCL8, CXCL9, CXCR4, CXCR5,
CYP24A1, CYP27B1, DAB2, DAD1, DAPK1, DDIT3, DIO1, DIO2, DKK1, DPP4, EDN1, EGF, ESR1, ESR2, ETS1, EXOSC7, EZH2, FASN, FCER2, FCGR2A, FCGR3A, FLG, FLT1, FLT4, FMR1,
FN1, FOXP1, FOXP3, FSHR, FUT8, FXYD5, GABBR1, GATA3, GCSAM, GDF9, GHRL, GLUD1, GNAQ, GPX3, GSTM1, GSTT1, H1-2, H1-3, H1-4, H1-5, HIF1A, HK3, HLA-DPB1, HLA-DQB1, HLA-DRB1,
HMGA2, HRAS, HTRA1, ICOS, ID1, IGF1, IGF1R, IGF2BP3, IGFBP1, IGFBP3, IGFBP5, IGH, IK, IL10, IL12A, IL12B, IL15, IL18, IL1B, IL1RN, IL21, IL21R, IL2RA, IL4, IL5,
IL6, INHA, INHBA, INHBB, INSR, IRF4, IRF8, ITGA1, ITGA4, ITGAX, ITGB1, ITGB3, JAG1, JAK1, KDR, KDSR, KIAA1671, KMT2D, KRAS, KRT19, LCAT, LCN2, LEP, LEPR, LGALS3,
LGALS3BP, LGALS8, LHCGR, LIF, LINC00663, LMO2, LPP, MBL2, MCL1, MCM2, MCM3, MDM2, MEF2B, MET, MFF, MIR10B, MIR146A, MIR146B, MIR181A2, MIR183, MIR618, MIRLET7A1, MKI67, MME, MMP1,
MMP14, MMP2, MMP9, MNDA, MPP1, MS4A1, MSC, MTHFR, MTOR, MTR, MUC1, MUC16, MUM1, MYC, MZB1, NACA, NAMPT, NCAM1, NDUFC2, NES, NIBAN1, NME1, NOTCH1, NOTCH2, NR0B1,
NR2F2, NR3C1, NR4A1, NR4A2, NR4A3, NRAS, NTF4, OLR1, P2RX7, P2RY8, PAEP, PAX8, PBX2, PDCD1, PDGFA, PDGFB, PDGFRB, PDPN, PGF, PGK1, PHLDA1, PIK3CA, PLAU, PLK1, POU2F2,
PPARG, PPP1R16A, PPP3CB, PRDM1, PRKAA2, PRKAG3, PRKCE, PRL, PSMB1, PTEN, PTGS2, PTK2, QPRT, RAC1, RASSF1, RASSF5, RB1, RBL1, RELA, RET, RGS2, RGS3, RHOB, RPL15, RPL7,
S100A6, S1PR3, SAA1, SDC1, SELPLG, SEPTIN7, SERPINA1, SERPINA9, SERPINF1, SFN, SFRP4, SHBG, SHH, SHMT1, SIRT3, SLC29A1, SLC2A1, SLC2A4, SMAD7, SMYD2, SNCG, SOCS1, SOD2, SOX5, SPARC,
SPP1, ST14, STAT1, STAT6, STC2, STT3A, SYK, TAP2, TERT, TF, TFF3, TFPI, TFRC, TGFA, TGFB1, THADA, THBS1, TIGIT, TIMP1, TNF, TNFRSF11A, TNFRSF11B, TNFRSF13B, TNFRSF13C, TNFRSF14,
TNFRSF9, TNFSF11, TNFSF13, TNFSF13B, TNFSF9, TP53, TP53INP1, TPO, TRAF3IP2, TSHR, TSLP, TUBB3, TYMS, VDR, VEGFA, VEGFC, VEGFD, WNT5A, XIAP, XRCC3, YY1, ZFP36L2
